modified amino acid binding (GO:0072341)
Homo sapiens, miEAA, GO Annotations indirect mature

microRNAs (199):
hsa-miR-101-3p, hsa-miR-103a-3p, hsa-miR-106a-5p, hsa-miR-106b-3p, hsa-miR-106b-5p, hsa-miR-1200, hsa-miR-1202, hsa-miR-1227-3p, hsa-miR-1255a, hsa-miR-1255b-5p, hsa-miR-125a-3p, hsa-miR-1271-3p, hsa-miR-1273h-3p, hsa-miR-129-5p, hsa-miR-1303, hsa-miR-130b-5p, hsa-miR-1343-3p, hsa-miR-1343-5p, hsa-miR-142-3p, hsa-miR-144-3p, hsa-miR-146b-3p, hsa-miR-148b-3p, hsa-miR-149-3p, hsa-miR-149-5p, hsa-miR-150-5p,
hsa-miR-155-5p, hsa-miR-15a-5p, hsa-miR-15b-5p, hsa-miR-16-1-3p, hsa-miR-16-2-3p, hsa-miR-16-5p, hsa-miR-17-5p, hsa-miR-182-3p, hsa-miR-186-3p, hsa-miR-18a-3p, hsa-miR-1913, hsa-miR-193b-3p, hsa-miR-195-3p, hsa-miR-195-5p, hsa-miR-1972, hsa-miR-200a-5p, hsa-miR-200b-5p, hsa-miR-20a-5p, hsa-miR-20b-5p, hsa-miR-214-5p, hsa-miR-216a-5p, hsa-miR-216b-5p, hsa-miR-22-3p, hsa-miR-224-3p, hsa-miR-302a-5p,
hsa-miR-3064-3p, hsa-miR-3121-3p, hsa-miR-3127-3p, hsa-miR-3145-5p, hsa-miR-3150a-3p, hsa-miR-3173-5p, hsa-miR-3175, hsa-miR-3190-5p, hsa-miR-323b-3p, hsa-miR-324-3p, hsa-miR-324-5p, hsa-miR-3609, hsa-miR-3672, hsa-miR-3678-3p, hsa-miR-3689d, hsa-miR-377-5p, hsa-miR-383-3p, hsa-miR-3926, hsa-miR-3934-5p, hsa-miR-3972, hsa-miR-3978, hsa-miR-423-3p, hsa-miR-424-5p, hsa-miR-4255, hsa-miR-4267,
hsa-miR-4318, hsa-miR-4324, hsa-miR-4421, hsa-miR-4447, hsa-miR-4453, hsa-miR-4472, hsa-miR-4476, hsa-miR-4480, hsa-miR-4525, hsa-miR-4537, hsa-miR-4538, hsa-miR-455-3p, hsa-miR-4665-5p, hsa-miR-4667-5p, hsa-miR-4682, hsa-miR-4694-3p, hsa-miR-4700-5p, hsa-miR-4709-3p, hsa-miR-4713-5p, hsa-miR-4715-3p, hsa-miR-4722-5p, hsa-miR-4723-5p, hsa-miR-4727-5p, hsa-miR-4728-5p, hsa-miR-4753-3p,
hsa-miR-4755-3p, hsa-miR-4768-3p, hsa-miR-4776-3p, hsa-miR-4778-5p, hsa-miR-4796-3p, hsa-miR-483-3p, hsa-miR-483-5p, hsa-miR-496, hsa-miR-497-5p, hsa-miR-5001-3p, hsa-miR-5006-5p, hsa-miR-5010-5p, hsa-miR-508-5p, hsa-miR-5093, hsa-miR-5186, hsa-miR-519d-3p, hsa-miR-522-3p, hsa-miR-526b-3p, hsa-miR-544b, hsa-miR-548ah-5p, hsa-miR-548av-5p, hsa-miR-548c-3p, hsa-miR-548k, hsa-miR-548l, hsa-miR-548s,
hsa-miR-550a-3-5p, hsa-miR-550a-5p, hsa-miR-550b-2-5p, hsa-miR-5698, hsa-miR-5699-3p, hsa-miR-580-5p, hsa-miR-6086, hsa-miR-6134, hsa-miR-615-3p, hsa-miR-625-5p, hsa-miR-629-3p, hsa-miR-630, hsa-miR-6499-3p, hsa-miR-6512-3p, hsa-miR-6514-3p, hsa-miR-6516-5p, hsa-miR-652-3p, hsa-miR-665, hsa-miR-6720-5p, hsa-miR-6732-3p, hsa-miR-6736-3p, hsa-miR-6738-3p, hsa-miR-6742-3p, hsa-miR-6744-5p, hsa-miR-6749-3p,
hsa-miR-6756-3p, hsa-miR-6763-5p, hsa-miR-6783-3p, hsa-miR-6783-5p, hsa-miR-6785-5p, hsa-miR-6799-3p, hsa-miR-6811-3p, hsa-miR-6814-5p, hsa-miR-6825-5p, hsa-miR-6832-3p, hsa-miR-6838-5p, hsa-miR-6840-3p, hsa-miR-6849-3p, hsa-miR-6851-5p, hsa-miR-6852-5p, hsa-miR-6864-3p, hsa-miR-6867-3p, hsa-miR-6870-5p, hsa-miR-6876-5p, hsa-miR-6880-5p, hsa-miR-6883-5p, hsa-miR-6894-5p, hsa-miR-7-5p, hsa-miR-7106-5p, hsa-miR-7111-5p,
hsa-miR-7114-5p, hsa-miR-7154-3p, hsa-miR-7154-5p, hsa-miR-764, hsa-miR-765, hsa-miR-766-3p, hsa-miR-766-5p, hsa-miR-7847-3p, hsa-miR-7854-3p, hsa-miR-7976, hsa-miR-7977, hsa-miR-8054, hsa-miR-8055, hsa-miR-8060, hsa-miR-8063, hsa-miR-8089, hsa-miR-9-5p, hsa-miR-92a-2-5p, hsa-miR-92a-3p, hsa-miR-93-5p, hsa-miR-939-3p, hsa-miR-939-5p, hsa-miR-99a-5p, hsa-miR-99b-5p
